Organism: Bos taurus
Source: Gene Ontology annotations
Aspect: molecular function
Evidence codes: IEA electronic annotation

Genes annotated directly (1):
- SIRT1 (sirtuin 1): enables, IEA

GO term: histone H4K12 deacetylase activity, hydrolytic mechanism
Catalysis of the reaction: histone H4 N6-acetyl-L-lysine (position 12) + H2O = histone H4 L-lysine (position 12) + acetate. This reaction represents the removal of an acetyl group from lysine at position 12 of the histone H4 protein.
Identifier: GO:0140937
Synonyms: histone deacetylase activity (H4-K12 specific); histone H4-K12 deacetylase activity
Parent terms: is a histone H4K deacetylase activity; is a histone deacetylase activity, hydrolytic mechanism
